Disease: AUTOINFLAMMATORY SYNDROME, FAMILIAL, X-LINKED, BEHCET-LIKE 2
Species: Rattus norvegicus
Database: Rat Genome Database disease ontology annotations
Description: This disease is an X-linked recessive disorder characterized by the onset of inflammatory symptoms in the first decade of life in male patients. The disorder results from a defect in ELF4, which normally acts as a negative regulator of inflammatory disease.
Identifier: DOID:9005800
Synonyms: AIFBL2; DEFICIENCY IN ELF4, X-LINKED; DEX; ELF4-RELATED CONDITION
Parent terms: is a X-linked recessive disease; is a Familial Behcet-Like Autoinflammatory Syndrome
Evidence codes: ISO sequence orthology

Genes annotated directly (1):
- Elf4 (E74 like ETS transcription factor 4): ISO from OMIM; ISO from ClinVar PMID:25741868
